Organism: Gallus gallus
Source: Gene Ontology annotations
Aspect: biological process
Evidence codes: IEA electronic annotation

Genes annotated directly (1):
- KCNK16 (potassium two pore domain channel subfamily K member 16): involved in, IEA

Further genes annotated to more specific terms (1):
- FFAR4 (free fatty acid receptor 4)

GO term: regulation of somatostatin secretion
Any process that modulates the rate, frequency, extent of the regulated release of somatostatin from secretory granules in the D cells of the pancreas.
Identifier: GO:0090273
Parent terms: is a regulation of peptide hormone secretion
Regulates: regulates somatostatin secretion
Child terms with annotated genes: negative regulation of somatostatin secretion (1)
